# mitotic septin complex

Organism: Candida dubliniensis CD36
Source: Gene Ontology annotations
Aspect: cellular component
Evidence codes: IEA electronic annotation

A heterooligomeric septin complex that acts during mitotic cell division.

Genes annotated directly (3):
- CDC12 (septin): part of, IEA
- CDC10 (septin): part of, IEA
- CDC3 (septin): part of, IEA

Identifier: GO:0032151
Parent terms: is a septin complex
